# H3K9me3_iPS DF 6.9

Organism: Homo sapiens
Source: Harmonizome dataset Roadmap Epigenomics Histone Modification Site Profiles
Set type: histone modification site profile
Association: gene-histone modification site profile associations by modification of histone near gene in cell or tissue
Measurement: histone DNA-binding by ChIP-seq

Genes (254):
KLF17, NLRP4, INPP5E, KCNS1, VN1R2, PCDHGA11, C1QL4, PEG10, C1QA, PPP1R3D, TMOD4, TMED1, GTF3A, EXOSC4, OR4C15, TASOR, ERVV-1, ELMOD1, APRG1, GFPT2, OR2AT4, MARCO, NLRP8, OR2M3, TRAPPC5,
KRT84, FBXL14, ZNF208, ROCK1P1, GLIS2, CIART, CRACDL, SNX19, KDM4B, DHRS2, CLIP4, DBX1, CSF1R, OR2L13, NDOR1, MIR551A, QSOX1, ABCA7, VASH1, ZNF663P, SNORD115-22, CTSZ, DYNC1LI2, LTV1, SORBS1,
BTD, CBR3, PLD4, CEACAM20, ZBTB47, H2AX, JRK, SOCS7, MPDU1, ZNF485, ZGLP1, ILKAP, ZNF454, DHX40, DISP2, SH2B3, OR1F2P, MIR4478, OR2C1, CNTNAP4, NOXRED1, MYL3, ACTRT2, HSPA2, GABRG1,
UCP1, EIF4E, SIM2, TTC22, LOC100130987, FAAH, MIR525, CYP2F1, TRIM48, KLF4, IL17RB, SIX6, LRRFIP1, SH3GL3, IL37, FXYD5, CASKIN2, LOC100506730, KIAA1217, TCEANC2, PCDHGB8P, USP43, MIER2, CHDH, SGCE,
SPATA2, IRF9, HES2, FRG1, HAND1, OR52W1, TEKT4P2, DSCR9, FTSJ3, TMEM203, NGB, KRTAP6-3, EGFR, ANO2, PFDN4, MIR1827, DMRTA2, ARF5, LVRN, UMODL1-AS1, NLRP11, HMOX1, KCTD1, PSTPIP2, RNASEH2C,
TTC39A, BZW1, BCL2L11, MIR4793, MIR4261, ADPRS, ZNF479, MIR922, RPTN, UGT1A4, TRAK1, LOC641746, CPNE7, SRSF6, TMPRSS5, NBR2, KRTAP19-4, LOC643923, CSMD1, GALNT14, TMEM229B, RSPO3, KLK3, PSMC5, LOC441601,
RPL41, COX4I1, UBQLN4, MRS2P2, MNX1, YPEL1, SEMA4G, PDE6B, RPF1, SIRPB1, MIR4486, EHBP1L1, PSCA, H1-7, AP2M1, ADAMTS12, URAD, FLVCR2, CANT1, MIR4781, MCIDAS, FLJ45079, AGK, PPDPF, MYBPHL,
KRTAP6-1, CXCL14, EMC8, LCE6A, UBE2Q2, STUM, ORC5, CORO2B, GRK1, MIR3185, OTOP3, MIR3690, IRAG1, ZNF676, TMEM59, HBQ1, TBC1D13, APOC1P1, PCARE, HSH2D, FITM1, MIR4505, MIR4297, MIR539, KIF25,
CD2BP2, LOC100499194, GATA6, CYB5B, MIR510, UGT1A6, PRSS38, KRTAP24-1, SLC43A1, LINC00593, APOL1, SLC6A4, MIR4534, C1orf74, ZNF502, PPM1L, DNLZ, SLC9A8, BRCA1, CDRT4, SLC27A1, GPD1L, TFAP2A, SRL, HACL1,
CEP15, CCDC42, ADAM12, MIR645, CSK, PRDM12, FRG1BP, PSMD11, MTRNR2L4, ATP6V1C2, KRTAP19-7, RAET1K, MEIS1, DUSP4, LILRA5, ADISSP, HOXA5, MESTIT1, CXCR2P1, GABRB1, IL10RA, SLC43A3, ZNF212, CRADD, OR7D4,
GALNT18, PRAMEF2, SNORD116-10, ZNF721
